nuclear type mitochondrial complex I deficiency 14
Drosophila melanogaster, Alliance of Genome Resources disease annotations

A nuclear type mitochondrial complex I deficiency that has material basis in homozygous or compound heterozygous mutation in the NDUFA11 gene on chromosome 19p13.3.

Identifier: DOID:0112094
Synonyms: MC1DN14; NDUFA11-RELATED CONDITION
Parent terms: is a autosomal recessive disease; is a nuclear type mitochondrial complex I deficiency
Evidence codes: IEA electronic annotation

Associated genes (1):
- ND-B14.7 (NADH dehydrogenase (ubiquinone) B14.7 subunit): implicated via orthology, IEA based on NDUFA11 (Hsa)
